# Langer-Giedion Syndrome

Organism: Homo sapiens
Source: Harmonizome dataset DisGeNET Gene-Disease Associations
Set type: disease
Association: gene-disease associations curated from genetic association studies
Measurement: genetic association by data aggregation from genome-wide association and other genetic association studies

Genes (12):
BCL9, BMP1, DCT, EXT1, GABRA1, GLI3, LGSN, MAPK10, RANBP2, TG, TRPS1, VIM

Link: https://www.disgenet.org/browser/0/1/0/C0023003
